AP003068.6
Homo sapiens, miEAA, NPInter precursor

microRNAs (4):
hsa-mir-122 hsa-mir-24-1 hsa-mir-29c hsa-mir-6838
